# regulation of SA node cell action potential

Organism: Bos taurus
Source: Gene Ontology annotations
Aspect: biological process
Evidence codes: IEA electronic annotation

Any process that modulates the frequency, rate or extent of action potential creation, propagation or termination in an SA node cardiac myocyte. This typically occurs via modulation of the activity or expression of voltage-gated ion channels.

Genes annotated directly (2):
- ANK2 (ankyrin 2): involved in, IEA
- RYR2 (ryanodine receptor 2): involved in, IEA

Identifier: GO:0098907
Synonyms: regulation of SA node cardiac muscle cell action potential; regulation of SAN cardiac muscle cell action potential; regulation of sinoatrial node cardiac muscle cell action potential
Parent terms: is a regulation of cell communication; is a regulation of cardiac muscle cell action potential
Regulates: regulates SA node cell action potential
